microRNA set: ACAGAAC
Species: Mus musculus
Database: miEAA, miRBase Seed family mature

microRNAs (1):
mmu-miR-1912-3p
